Organism: Homo sapiens
Source: miEAA, miRTarBase mature

microRNAs (42):
hsa-miR-10b-5p hsa-miR-515-3p hsa-miR-664a-3p hsa-miR-331-3p hsa-miR-6874-5p hsa-miR-6852-3p hsa-miR-3149 hsa-miR-4297 hsa-miR-3928-3p hsa-miR-29a-5p hsa-miR-3909 hsa-miR-4766-3p hsa-miR-211-5p hsa-miR-335-5p hsa-miR-4524b-3p hsa-miR-4311 hsa-miR-4773 hsa-miR-5006-3p hsa-miR-16-5p hsa-miR-6747-3p hsa-miR-1276 hsa-miR-186-3p hsa-miR-103a-2-5p hsa-miR-6500-5p hsa-miR-204-5p
hsa-miR-583 hsa-miR-630 hsa-miR-6832-3p hsa-miR-4633-3p hsa-miR-215-5p hsa-miR-6809-3p hsa-miR-4753-3p hsa-miR-623 hsa-miR-4494 hsa-miR-7702 hsa-miR-4738-3p hsa-miR-197-3p hsa-miR-4755-5p hsa-miR-5581-5p hsa-miR-6736-3p hsa-miR-10a-5p hsa-miR-499b-5p

microRNA set: PTPRT
